# regulation of cyclin-dependent protein serine/threonine kinase activity (GO:0000079)

Organism: Danio rerio
Source: FishEnrichr library GO Biological Process 2018
Set type: genes annotated to a Gene Ontology biological process

Genes (43):
- bccip (BRCA2 and CDKN1A interacting protein)
- blm (BLM RecQ like helicase)
- ccna1 (cyclin A1)
- ccna2 (cyclin A2)
- ccnb1 (cyclin B1)
- ccnb2 (cyclin B2)
- ccnb3 (cyclin B3)
- ccnc (cyclin C)
- ccnd1 (cyclin D1)
- ccnd2a (cyclin D2, a)
- ccnd2b (cyclin D2, b)
- ccnd3 (cyclin D3)
- ccne1 (cyclin E1)
- ccne2 (cyclin E2)
- ccnf (cyclin F)
- ccng1 (cyclin G1)
- ccng2 (cyclin G2)
- ccnh (cyclin H)
- ccni (cyclin I)
- ccni2 (cyclin I family, member 2)
- ccnj (cyclin J)
- ccnjl (cyclin J like)
- ccnk (cyclin K)
- ccnl1a (cyclin L1a)
- ccnl1b (cyclin L1b)
- ccno (cyclin O)
- ccnt1 (cyclin T1)
- ccnt2a (cyclin T2a)
- ccnt2b (cyclin T2b)
- ccny (cyclin Y)
- ccnyl1 (cyclin Y like 1)
- cdk5rap1 (CDK5RAP1 mitochondrial tRNA methylthiotransferase)
- cdk5rap3 (CDK5 regulatory subunit associated protein 3)
- cdkn1ba (cyclin dependent kinase inhibitor 1Ba)
- cdkn1bb (cyclin dependent kinase inhibitor 1Bb)
- cdkn1ca (cyclin dependent kinase inhibitor 1Ca)
- cdkn1cb (cyclin dependent kinase inhibitor 1Cb)
- cks1b (CDC28 protein kinase regulatory subunit 1B)
- cks2 (CDC28 protein kinase regulatory subunit 2)
- her5 (hairy-related 5)
- mnat1 (MNAT1 component of CDK activating kinase)
- si:ch211-132b12
- si:ch211-152f23
